Transcription factor: ZNF497 (zinc finger protein 497)
Species: Homo sapiens
Database: ChEA3 tissue library, brain
Content: genes co-expressed with the factor in samples of this tissue

Co-expressed genes (300):
RP11-613H2.3 RP11-274M17.1 PHB1P18 RPL7AP7 MPC1L RP11-219H23.1 OR2M1P RAET1L FARSBP1 SPANXC POLD2P1 NT5C1A RP11-603B24.2 ALG3P1 RPL35AP21 LRRC34P1 TRMT112P7 AC024937.6 NDUFA5P5 VDAC1P2 GNA13 IL22RA1 RP11-1094M14.7 DYNLL1P2 CRIP2
RP11-525E9.1 RP11-552E4.2 RPL23AP11 NRBF2P2 RPL23AP21 XPOTP1 KLHL21 EBP RP11-215P8.1 TGM4 DDX39AP1 RAC1P4 HNRNPA3P2 GVINP2 ARHGAP39 RP1-159M24.1 PPP1R42 HS6ST1 INSM1 MAP6 DNALI1 RP1-273G13.2 NEK2P2 RP11-19J5.1 OR2AJ1
GNPDA1 KRT18P32 OR12D3 RP11-84O12.3 ARL8A RP1-34B20.19 PPP5C NMD3P1 RP11-654E17.2 PCDHB10 TMEM201 CRTC3 CCDC97 RP11-535M15.2 AADACP1 CTD-3131K8.1 AC004461.4 PWWP2A CBX8 HNRNPA1P60 AL034550.1 SPTLC1P4 RP11-385J1.3 CD2BP2 MARCKSL1
CYBC1 IGKV2-28 FOXD4 RP11-356M20.2 ZDHHC9 DHRS4L2 ZNF962P GPR84 COQ7 POMGNT2 TSPAN8 DPYSL5 RP11-382H24.2 RP3-522D1.2 ATP5MF-PTCD1 RP11-529F4.1 HIGD2B AC018463.4 CNGA4 KPTN SBK1 CYTH2 CAPN1 SLC39A4 EGF
AC108479.2 KCNK3 CALCB MMP15 MARK4 USP22 DNASE1L2 RP11-361M4.1 HSPE1P22 CHRNB2 ENPP7P5 TUBB3P1 CABP7 SLC25A29 BSCL2 RPS27AP2 SLC9B1P2 SNRPEP2 VAC14 RP11-49C9.2 ATG101 RP11-126O22.1 NFU1P2 ARVCF CTD-2046J7.1
MICOS10P2 ACBD4 AGAP12P PRORSD1P AC009238.6 NOL4L ZBTB22 TMEM132A CALCA PMS2P4 RP11-186O14.7 AC037459.4 OPRL1 FAM238B TXNRD2 RPL29P28 HSP90AA5P AIM2 CSNK1E PRAF2 DCAF16 SNX15 RPS6P22 PCSK4 CNTFR
IRX2-DT BTNL8 AC006026.1 APOC1P1 MED25 CCDC142 RP11-173E2.1 MVD IGKV2D-29 TMEM35A CYP7A1 PKP4P1 PLEKHH3 PARS2 RP5-984P4.1 RP3-510O8.3 BRAP UBE2V1P3 RP11-316E14.2 OR7E129P GABARAP RTN4RL2 GS1-111G14.1 P2RX6 AC092664.1
MAJIN RABEP2 TUBAL3 UBXN10 HNRNPA1P15 ZNF544 TMEM127 LRRC26 BUD31P2 KCTD5 RP11-753C18.8 TFAP2B TMEM121B ACTR1A AVPI1 MAP1S CTBP1 CIB2 GAS2L2 TSC2 PPP2R1A GMIP RP11-568J23.1 LZTS2 AC006014.8
RP11-10G12.2 FAM182B RPL18AP8 RP11-115M14.1 SIN3B HAGH NRAP INMT IQCB2P CTD-3138B18.4 RP11-106J23.1 RP11-259F16.3 RPL7P36 SIPA1L3 CALHM5 OR5BB1P TAS2R42 RP11-101E3.5 OR5D16 ATP6V1G1P3 PHF21B TSPAN11 ADAMTS17 MTND4P26 SEC14L1
DIO3 ELOBP2 DEFA5 GOLGA8T KDSR POLR2F ATP5F1D AC079776.4 ASPSCR1 RP11-142L4.3 NECTIN1 CCDC22 IRF5 RAP1BP1 CIAO3 AP000347.4 BX842568.2 ELOCP31 RASA4B TRIM60 HSFX1 KCNH2 SARS2 SPMIP7 SH2D3C
SMOC1 SLC18A3 RP11-562A8.1 RPS10P28 PPIAP1 CYP4F33P SLC50A1 SEMA6C FMR1NB FSCN1 CELA2A PI4K2A SPNS2 UTS2 GIPR GBF1 MMP24OS CSNK1D FAM161B LLGL1 GPC2 C1orf56 ST20-MTHFS CLCN7 EXTL3
DUSP8P5 CYB5R3 FOXN1 CAPN10 GPC1 ATXN7L3B ANO8 PPP3R2 RPS11P1 RPL34P31 RP11-219I21.1 RIPOR1 NEFMP1 AGRN HMGB3P24 RP11-12A20.6 RP3-399J4.1 PECR TUBB3 B3GALT6 MRPS17P1 FABP5P11 OR7A10 ABTB2 RP11-331G2.6
